Disease: age related macular degeneration 13
Species: Homo sapiens
Database: GenCC gene-disease validity submissions
Identifier: MONDO:0014189

Genes (1):
- CFI (complement factor I): limited (autosomal dominant, Ambry Genetics); limited (unknown, Labcorp Genetics (formerly Invitae)) PMID:23685748 PMID:24036952
